Relations of Homo sapiens LAT in curated interaction databases, through Pathway Commons

LAT interacts with ADGRG2 (HPRD) [PMID 15174051]; ADRA1B (HPRD) [PMID 15174051]; AGA (HPRD) [PMID 15174051]; AHSG (HPRD) [PMID 15174051]; ALB (IntAct/BioGRID/HPRD) [PMID 15174051]; AMPD3 (HPRD) [PMID 15174051]; AP1M1 (HPRD) [PMID 15174051]; AP4E1 (HPRD) [PMID 15174051]; APH1A (IntAct/BioGRID) [PMID 32296183]; APOA1 (HPRD) [PMID 15174051]; APOA2 (HPRD) [PMID 15174051]; APOA4 (HPRD) [PMID 15174051]; APOC1 (HPRD) [PMID 15174051]; APOC2 (HPRD) [PMID 15174051]; APOC3 (HPRD) [PMID 15174051]; APOE (HPRD) [PMID 15174051]; ASGR2 (IntAct/BioGRID) [PMID 32296183]; ATM (HPRD) [PMID 15174051]; BBC3 (HPRD) [PMID 15174051]; BCL2L13 (IntAct/BioGRID) [PMID 32296183]; BSCL2 (IntAct/BioGRID) [PMID 32296183]; CABLES1 (HPRD) [PMID 15174051]; CAMLG (IntAct/BioGRID) [PMID 32296183]; CAMTA1 (HPRD) [PMID 15174051]; CBL (BioGRID/HPRD) [PMID 7544353, 8798643, 9489702, 16938345].
LAT interacts with CD244 (HPRD) [PMID 12077228]; CD247 (BioGRID) [PMID 14523017]; CD3E (BioGRID) [PMID 14523017]; CD3G (IntAct/BioGRID) [PMID 32296183]; CD4 (HPRD) [PMID 10562325]; CD53 (IntAct/BioGRID) [PMID 32296183]; CD8A (HPRD) [PMID 10562325]; CDC45 (HPRD) [PMID 15174051]; CDCP1 (HPRD) [PMID 15174051]; CDIP1 (IntAct/BioGRID) [PMID 32296183]; CEP44 (HPRD) [PMID 15174051]; CFB (HPRD) [PMID 15174051]; CFD (HPRD) [PMID 15174051]; CFH (HPRD) [PMID 15174051]; CHKB (HPRD) [PMID 15174051]; CLCA2 (HPRD) [PMID 15174051]; CLDN2 (IntAct/BioGRID) [PMID 32296183]; CLDN5 (IntAct/BioGRID) [PMID 32296183]; CLDN7 (IntAct/BioGRID) [PMID 32296183]; CLYBL (BioGRID) [PMID 11368773]; CNOT1 (HPRD) [PMID 15174051]; COL1A1 (BioGRID) [PMID 33961781]; CRB1 (HPRD) [PMID 15174051]; CRBN (BioGRID) [PMID 33571422]; CREB3 (IntAct/BioGRID) [PMID 21516116, 31515488].
LAT interacts with CROT (HPRD) [PMID 15174051]; CST3 (HPRD) [PMID 15174051]; CTSL (HPRD) [PMID 15174051]; CXorf66 (IntAct/BioGRID) [PMID 32296183]; CYBC1 (IntAct/BioGRID) [PMID 32296183]; DBNL (IntAct) [PMID 17306257]; DCD (HPRD) [PMID 15174051]; DERL1 (HPRD) [PMID 15174051]; DGKG (HPRD) [PMID 15174051]; DICER1 (HPRD) [PMID 15174051]; DMD (HPRD) [PMID 15174051]; EGFR (IntAct/BioGRID) [PMID 24658140, 25402006, 31980649]; F2 (HPRD) [PMID 15174051]; F7 (HPRD) [PMID 15174051]; FCER1G (HPRD) [PMID 10469124]; FCGR1A (BioGRID/HPRD) [PMID 10781611]; FCGR2A (BioGRID/HPRD) [PMID 10781611]; FFAR2 (IntAct/BioGRID) [PMID 32296183]; FFAR3 (IntAct/BioGRID) [PMID 32296183]; FGA (HPRD) [PMID 15174051]; FKBP7 (IntAct/BioGRID) [PMID 32296183]; FN1 (HPRD) [PMID 15174051]; FYN (IntAct/BioGRID) [PMID 16938345]; GAB2 (BioGRID/HPRD) [PMID 11572860, 12640133, 17043143]; GABBR1 (HPRD) [PMID 15174051].
LAT interacts with GARIN5B (HPRD) [PMID 15174051]; GCN1 (HPRD) [PMID 15174051]; GFAP (HPRD) [PMID 15174051]; GJA8 (IntAct/BioGRID) [PMID 32296183]; GJB1 (IntAct/BioGRID) [PMID 32296183]; GJB3 (IntAct/BioGRID) [PMID 32296183]; GJC2 (HPRD) [PMID 15174051]; GOLM1 (IntAct/BioGRID) [PMID 32296183]; GPR101 (IntAct/BioGRID) [PMID 32296183]; GPR151 (IntAct/BioGRID) [PMID 32296183]; GPR152 (IntAct/BioGRID) [PMID 32296183]; GPR42 (IntAct/BioGRID) [PMID 32296183]; GRAP (BioGRID/HPRD) [PMID 8995379, 9489702, 12186560]; GRAP2 (BioGRID/HPRD) [PMID 9489702, 10021361, 10224278, 10811803, 15174051]; GRB2 (IntAct/DIP/BioGRID/HPRD) [PMID 7544353, 8063801, 9489702, 10469124, 10811803, 11368773 and 4 more]; GSN (HPRD) [PMID 15174051]; HP (HPRD) [PMID 15174051]; HPX (HPRD) [PMID 15174051]; HSP90AA1 (BioGRID) [PMID 33571422]; IGDCC4 (HPRD) [PMID 15174051]; IGHG1 (HPRD) [PMID 15174051]; IGKC (HPRD) [PMID 15174051]; ITGA2 (HPRD) [PMID 15174051]; ITGB5 (HPRD) [PMID 15174051]; ITIH1 (HPRD) [PMID 15174051].
LAT interacts with ITK (BIND/BioGRID/HPRD) [PMID 10506192, 10861059, 12186560]; ITPR1 (IntAct) [PMID 18056410]; JARID2 (HPRD) [PMID 15174051]; JSRP1 (IntAct/BioGRID) [PMID 32296183]; KASH5 (IntAct/BioGRID) [PMID 27107012]; KCNMA1 (HPRD) [PMID 15174051]; KCTD17 (IntAct/BioGRID) [PMID 32296183]; KIR2DL3 (IntAct/BioGRID) [PMID 32296183]; KLK3 (HPRD) [PMID 15174051]; KRT1 (HPRD) [PMID 15174051]; KRT10 (HPRD) [PMID 15174051]; KRT13 (HPRD) [PMID 15174051]; KRT14 (HPRD) [PMID 15174051]; KRT16 (HPRD) [PMID 15174051]; KRT5 (HPRD) [PMID 15174051]; KRT6A (HPRD) [PMID 15174051]; KRT6B (HPRD) [PMID 15174051]; KRT9 (HPRD) [PMID 15174051]; LCK (IntAct/BioGRID/HPRD) [PMID 12359715, 14523017, 16938345]; LCP2 (IntAct/BioGRID/HPRD) [PMID 9489702, 10469124, 10811803, 15029250, 23514740, 24584089]; LDB3 (HPRD) [PMID 15174051]; LEUTX (IntAct/BioGRID) [PMID 32296183]; LHFPL1 (IntAct/BioGRID) [PMID 32296183]; LHFPL5 (IntAct/BioGRID) [PMID 32296183]; LMF1 (BioGRID) [PMID 33961781].
LAT interacts with LMNA (BioGRID) [PMID 24623722]; LYN (HPRD) [PMID 10469124]; MAGT1 (BioGRID) [PMID 33961781]; MAP1LC3C (IntAct/BioGRID) [PMID 32296183]; MAP4K1 (BioGRID/HPRD) [PMID 11279207]; MEOX2 (BioGRID) [PMID 32296183]; MFF (IntAct/BioGRID) [PMID 32296183]; MFSD14B (IntAct/BioGRID) [PMID 32296183]; MFSD5 (IntAct/BioGRID) [PMID 32296183]; MIA2 (HPRD) [PMID 15174051]; MRPS18B (IntAct/BioGRID) [PMID 32296183]; MS4A7 (IntAct/BioGRID) [PMID 32296183]; MTIF3 (IntAct/BioGRID) [PMID 32296183]; MYL4 (HPRD) [PMID 15174051]; NCOA3 (HPRD) [PMID 15174051]; NDUFAF2 (IntAct/BioGRID) [PMID 32296183]; NLRC4 (HPRD) [PMID 15174051]; NPHS1 (HPRD) [PMID 15174051]; OBSL1 (HPRD) [PMID 15174051]; OPRM1 (IntAct/BioGRID) [PMID 32296183]; OR2T6 (HPRD) [PMID 15174051]; OR3A2 (HPRD) [PMID 15174051]; OR8D2 (HPRD) [PMID 15174051]; PALB2 (HPRD) [PMID 15174051]; PCDH1 (HPRD) [PMID 15174051].
LAT interacts with PCED1B (HPRD) [PMID 15174051]; PDE4B (HPRD) [PMID 15174051]; PDZRN4 (HPRD) [PMID 15174051]; PEG3 (HPRD) [PMID 15174051]; PF4V1 (HPRD) [PMID 15174051]; PIK3CG (BioGRID) [PMID 20723025]; PIK3R1 (IntAct/BioGRID/HPRD) [PMID 7544353, 9489702, 10811803, 11368773]; PLA2G4F (HPRD) [PMID 15174051]; PLAG1 (HPRD) [PMID 15174051]; PLCG1 (BIND/IntAct/BioGRID/HPRD) [PMID 7544353, 9489702, 9729044, 10811803, 11368773, 15696170 and 4 more]; PLCG2 (IntAct/BioGRID/HPRD) [PMID 10469124, 24642916, 27221712]; POU6F2 (HPRD) [PMID 15174051]; PPBP (HPRD) [PMID 15174051]; PRG4 (HPRD) [PMID 15174051]; PRR4 (IntAct/BioGRID) [PMID 32296183]; PRSS3 (HPRD) [PMID 15174051]; PSCA (BioGRID) [PMID 32296183]; PTPN1 (IntAct/BioGRID/HPRD) [PMID 12857726]; PTPN6 (BioGRID) [PMID 27221712]; PTPRJ (IntAct/BioGRID/HPRD) [PMID 11259588]; QTRT2 (HPRD) [PMID 15174051]; RANBP2 (HPRD) [PMID 15174051]; RANBP3 (HPRD) [PMID 15174051]; RESF1 (HPRD) [PMID 15174051]; RLF (HPRD) [PMID 15174051].
LAT interacts with RPS27A (DIP) [PMID 21282648]; RYR2 (HPRD) [PMID 15174051]; SACS (HPRD) [PMID 15174051]; SAR1A (IntAct/BioGRID) [PMID 32296183]; SCAF1 (HPRD) [PMID 15174051]; SCN5A (HPRD) [PMID 15174051]; SEC61B (HPRD) [PMID 15174051]; SEMA6C (HPRD) [PMID 15174051]; SERINC2 (BioGRID) [PMID 32296183]; SERPING1 (HPRD) [PMID 15174051]; SETX (HPRD) [PMID 15174051]; SGO2 (HPRD) [PMID 15174051]; SGTA (IntAct/BioGRID) [PMID 25416956, 32296183]; SGTB (IntAct/BioGRID) [PMID 32296183]; SH3BP2 (IntAct/BioGRID/HPRD) [PMID 9846481, 11390470, 17306257]; SH3BP5 (HPRD) [PMID 15174051]; SHB (BioGRID/HPRD) [PMID 10488157, 12084069]; SLA (BioGRID/HPRD) [PMID 10449770]; SLA2 (HPRD) [PMID 15174051]; SLC14A2 (IntAct/BioGRID) [PMID 32296183]; SLC16A2 (BioGRID) [PMID 32296183]; SLC18A1 (IntAct/BioGRID) [PMID 32296183]; SLC19A3 (IntAct/BioGRID) [PMID 32296183]; SLC1A5 (HPRD) [PMID 15174051]; SLC25A13 (HPRD) [PMID 15174051].
LAT interacts with SLC26A6 (IntAct/BioGRID) [PMID 32296183]; SLC35C2 (IntAct/BioGRID) [PMID 32296183]; SLC3A2 (BioGRID) [PMID 33571422]; SLC51B (IntAct/BioGRID) [PMID 32296183]; SLC9A8 (HPRD) [PMID 15174051]; SLPI (IntAct/BioGRID) [PMID 32296183]; SORBS3 (HPRD) [PMID 15174051]; SOS1 (BioGRID) [PMID 16906159]; SPAST (HPRD) [PMID 15174051]; SPATA31A7 (HPRD) [PMID 15174051]; SPRY1 (BioGRID) [PMID 19915061]; SSMEM1 (IntAct/BioGRID) [PMID 32296183]; ST13 (HPRD) [PMID 15174051]; SYK (BioGRID/HPRD) [PMID 9891970, 10469124, 11368773]; SYT2 (IntAct/BioGRID) [PMID 32296183]; THAP4 (IntAct/BioGRID) [PMID 32296183]; THEMIS (IntAct) [PMID 21189249, 23460737]; THRAP3 (HPRD) [PMID 15174051]; TIAM1 (HPRD) [PMID 15174051]; TLN2 (HPRD) [PMID 15174051]; TM4SF18 (IntAct/BioGRID) [PMID 32296183]; TMEM115 (HPRD) [PMID 15174051]; TMEM237 (IntAct/BioGRID) [PMID 32296183]; TMEM45B (IntAct/BioGRID) [PMID 32296183]; TMEM80 (IntAct/BioGRID) [PMID 32296183].
LAT interacts with TNFRSF10D (IntAct/BioGRID) [PMID 32296183]; TRAF6 (BioGRID) [PMID 23514740, 25907557]; TRAPPC11 (HPRD) [PMID 15174051]; TSC22D1 (HPRD) [PMID 15174051]; TTN (HPRD) [PMID 15174051]; TTPAL (HPRD) [PMID 15174051]; TTR (HPRD) [PMID 15174051]; UBA52 (DIP) [PMID 21282648]; UBB (DIP) [PMID 21282648]; UBC (IntAct/DIP) [PMID 21282648]; USP12 (BioGRID) [PMID 26811477]; USP19 (BioGRID) [PMID 19615732]; VAV1 (IntAct/BioGRID/HPRD) [PMID 9489702, 11368773, 12186560, 17306257]; ZAP70 (BioGRID/HPRD) [PMID 11368773, 12186560, 16906159, 23514740]; ZDHHC20 (BioGRID) [PMID 33961781]; ZDHHC6 (BioGRID) [PMID 33961781]; ZDHHC7 (IntAct/BioGRID) [PMID 32296183]; ZHX2 (IntAct/BioGRID) [PMID 21988832]; ZNF232 (HPRD) [PMID 15174051]; ZNF292 (HPRD) [PMID 15174051].
LAT is in a complex with CBL (CORUM) [PMID 9489702, 16938345]; FCGR1A (CORUM) [PMID 10469124]; GRB2 (CORUM) [PMID 9489702, 15220003, 16938345]; LCK (CORUM) [PMID 16938345]; LCP2 (CORUM) [PMID 9489702, 15696170, 16938345]; PIK3R1 (CORUM) [PMID 9489702]; PLCG1 (CORUM) [PMID 9489702, 12040176, 15343367, 15696170, 16938345]; PLCG2 (CORUM) [PMID 10469124, 12040176, 15343367]; SOS1 (CORUM) [PMID 9489702, 15696170]; SYK (CORUM) [PMID 10469124]; VAV1 (CORUM) [PMID 9489702].